Organism: Homo sapiens
Source: Probes & Drugs

Targets (12):
- ALDH1A1 (aldehyde dehydrogenase 1 family member A1): biochemical pActivity 4.65
- CASP1 (caspase 1): biochemical pActivity 4.8
- CYP1A2 (cytochrome P450 family 1 subfamily A member 2): biochemical pActivity 5.65
- CYP2C19 (cytochrome P450 family 2 subfamily C member 19): biochemical pActivity 5.1
- CYP2C9 (cytochrome P450 family 2 subfamily C member 9): biochemical pActivity 5.9
- CYP2D6 (cytochrome P450 family 2 subfamily D member 6 (gene/pseudogene)): biochemical pActivity 4.8
- CYP3A4 (cytochrome P450 family 3 subfamily A member 4): biochemical pActivity 5.25
- GAA (alpha glucosidase): biochemical pActivity 4.85
- KDM4E (lysine demethylase 4E): biochemical pActivity 4.4
- LEF: biochemical pActivity 5.0
- TP53 (tumor protein p53): biochemical pActivity 4.5
- TRPV1 (transient receptor potential cation channel subfamily V member 1): activator, agonist; biochemical pActivity 7.55; cellular pActivity 6.76; drug target

Compound: ZUCAPSAICIN
